arthrogryposis multiplex congenita-4
Xenopus tropicalis, Alliance of Genome Resources disease annotations

An arthrogryposis multiplex congenita that has material basis in homozygous mutation in the SCYL2 gene on chromosome 12q23.

Identifier: DOID:0080980
Synonyms: AMC4; AMCNACC; neurogenic arthrogryposis multiplex congenita 4 with agenesis of the corpus callosum; neurogenic arthrogryposis multiplex congenita with agenesis of the corpus callosum; SCYL2-RELATED DISORDER; Zain syndrome
Parent terms: is a arthrogryposis multiplex congenita
Evidence codes: IEA electronic annotation

Associated genes (1):
- scyl2 (SCY1 like pseudokinase 2): implicated via orthology, IEA based on SCYL2 (Hsa)
